# MP_ABNORMAL_GLUCOSE_HOMEOSTASIS

Organism: Mus musculus
Source: MSigDB 2026.2.Mm, Mammalian Phenotype Ontology

anomaly in the processes involved in the maintenance of an internal equilibrium of glucose in the fluids and tissues

Members (1829):
1700030J22Rik, 2010003K11Rik, 2210408I21Rik, 4833411C07Rik, 4930563E22Rik, 4933402J07Rik, a, A830018L16Rik, Aak1, Aasdhppt, Abca7, Abcb11, Abcb4, Abcc5, Abcc8, Abcc9, Abcd3, Abcg1, Abcg2, Abcg5, Abhd11, Abhd12b, Abhd14a, Abhd15, Abhd16a,
Abhd17a, Abhd5, Abhd6, Abi2, Abtb1, Acacb, Acad12, Acadl, Acadm, Acads, Acadvl, Acap1, Acbd5, Ace, Acot11, Acot12, Acot13, Acox3, Acoxl, Acsl5, Acsm2, Acsm3, Acss1, Acta1, Actb,
Actmap, Acyp1, Adad2, Adamts15, Adar, Adcy1, Adcy3, Adcy9, Adcyap1, Adcyap1r1, Adgra1, Adgrb1, Adgrf5, Adig, Adipoq, Adipor1, Adipor2, Adora2a, Adora2b, Adra1b, Adra2a, Afap1l2, Afmid, Afp, Agap2,
Ager, Agl, Agpat1, Agpat2, Agpat4, Agtr2, Agtrap, Ahsg, Aida, Aifm3, Akap13, Akap5, Akap9, Akr1b7, Akr1b8, Akr1d1, Akt1, Akt2, Aldh1b1, Alg2, Alkal2, Alkbh7, Alms1, Alx3, Anapc7,
Angptl2, Angptl3, Angptl6, Ank2, Ankhd1, Ankib1, Ankrd10, Ankrd26, Ano5, Anxa1, Anxa3, Anxa7, Ap1m2, Ap1s2, Ap2a1, Ap3s1, Ap4e1, Apbb2, Apmap, Apoa2, Apoc3, Apoc4, Apoe, Apol6, Appl1,
Aqp1, Aqp7, Arel1, Arf2, Arfgap3, Arfgef3, Arhgap17, Arhgef10, Arhgef11, Arid1b, Arid3a, Arnt2, Arpc5l, Arrdc1, Arrdc3, Arv1, Arx, Asb7, Asf1a, Ash1l, Aspa, Asxl1, Atf2, Atf4, Atm,
Atp10a, Atp13a3, Atp1a3, Atp2a2, Atp5if1, Atp5mc2, Atp5mk, Atp5po, Atp8a2, Atp8b1, Atr, Atrip, Atxn2, AU021092, Avpr2, Azin2, Baat, Bach1, Bach2, Bad, Bag2, Bag3, Baiap2l1, Baz1b, Baz2a,
Baz2b, Bbs10, Bbs12, Bbs4, Bbs5, Bcar3, Bcat2, Bcl11b, Bcs1l, Bdnf, Becn2, Bhlhe40, Bivm, Blcap, Bltp1, Bmal1, Bmp10, Bmp4, Bnip3, Bola2, Bpifc, Brat1, Brcc3dc, Brd2, Brpf3,
Brs3, Bscl2, Btbd9, Btg2, Bub1b, Bud23, Bzw2, C1qa, C1ql4, C1qtnf1, C1qtnf12, C1qtnf5, C1qtnf7, C1qtnf9, C2cd5, C3, C5ar2, Cabp5, Cacna1b, Cacna1c, Cacna1d, Cacna1e, Cacna1f, Cacna1s, Cacna2d1,
Cacna2d3, Cacnb2, Cadps2, Calr, Camk1, Camkk2, Camsap3, Cand1, Capn11, Capn12, Carmil2, Cartpt, Casp4, Cast, Cav1, Cavin1, Cbl, Cblif, Cbx5, Cbx6, Ccar2, Ccdc116, Ccdc120, Ccdc25, Ccdc28b,
Ccdc3, Ccdc51, Ccdc57, Ccdc80, Ccdc88b, Ccdc92, Ccl2, Ccl25, Ccl26, Ccnd2, Ccpg1, Ccr2, Ccr5, Ccr9, Cd248, Cd300e, Cd33, Cd36, Cd38, Cd52, Cd5l, Cdc20, Cdc34, Cdh23, Cdk4,
Cdk5rap1, Cdk5rap3, Cdkal1, Cdo1, Cdv3, Ceacam2, Cebpa, Cebpb, Celf4, Cenpe, Cenpo, Cep126, Cep128, Cep19, Cep57l1, Cers6, Ces1d, Ces1g, Ces2a, Cfb, Chd7, Chd8, Chgb, Chmp3, Chn1,
Chp2, Chrdl1, Chrm3, Cibar1, Cidea, Cideb, Cidec, Ciita, Cilp2, Cimip6, Cinp, Ciroz, Cisd2, Ckm, Clcn1, Clcn3, Clcn5, Clcnkb, Cldn12, Cldn13, Cldnd2, Clic5, Clock, Clpp, Clstn3,
Cltrn, Clu, Cluh, Clvs1, Cnksr2, Cnot3, Cnot6l, Cnr1, Cog3, Col14a1, Col18a1, Col1a1, Col4a5, Col5a3, Col6a1, Col6a3, Commd9, Cops7a, Coq6, Coq8b, Cort, Cox4i2, Cox7c, Cpap, Cpb1,
Cpd, Cpe, Cpt1a, Cpt1c, Crbn, Creb3, Crebbp, Creg2, Creld2, Crh, Crhr2, Crispld2, Crtc1, Crtc2, Crtc3, Crx, Cry1, Cs, Csf2, Csmd1, Csnk1g2, Csnk2a2, Cspg4, Cstf3, Ctbs,
Ctdspl, Ctf1, Cthrc1, Ctif, Ctsa, Ctsb, Ctsl, Ctsm, Ctss, Cul4a, Cxadr, Cxcl14, Cxcl9, Cxcr1, Cxcr2, Cxcr3, Cyb561, Cyb561a3, Cyb5r3, Cyb5r4, Cybc1, Cyp11b1, Cyp17a1, Cyp19a1, Cyp27a1,
Cyp4b1, Cyp4f16, Cyp7b1, Cyth3, D630045J12Rik, Daam2, Dact3, Dbh, Dbil5, Dbn1, Dbnl, Dcaf11, Dcun1d3, Dcx, Ddi2, Ddit3, Ddit4l, Ddr2, Decr1, Defb20, Degs1, Dennd5b, Depdc5, Derl2, Dgat1,
Dgat2, Dgcr2, Dgkd, Dguok, Dhtkd1, Dhx29, Dhx30, Dis3, Dlgap2, Dlgap4, Dlk1, Dlx4, Dmwd, Dnaja4, Dnajb3, Dnajb7, Dnajb9, Dnajc15, Dnajc19, Dnajc3, Dnajc30, Dnajc5g, Dnase1l2, Dnmt3a, Dok1,
Dpm2, Dpp4, Dpp8, Dpp9, Draxin, Drgx, Dsc3, Dsg2, Dspp, Dtnbp1, Dtx1, Dtx4, Duox2, Duoxa2, Dus1l, Dusp3, Dusp4, Dync1h1, Dynll1, Dynll2, Dynlrb2, E2f1, Ebf2, Edn2, Eef2kmt,
Eepd1, Efna4, Efna5, Efr3b, Egfem1, Ehf, Ehmt2, Eid2b, Eif2ak3, Eif2b5, Eif2d, Eif2s1, Eif4ebp1, Eif4g1, Eif4g2, Elapor1, Elk1, Elmo1, Elmod1, Elovl5, Elovl6, Emc10, Emc4, Eml1, Emsy,
Enc1, Enho, Eno3, Enpp1, Enpp5, Entpd1, Entpd5, Epb41l1, Epb41l4a, Epg5, Ephb4, Epm2a, Epm2aip1, Eprs1, Erc1, Ercc1, Ercc5, Ern1, Ero1b, Esr1, Esr2, Evi5, Evl, Exoc3, Exoc3l2,
Exoc6, Exoc6b, Exosc3, Exosc8, Ezh1, F2rl1, Faah, Fabp1, Fabp2, Fabp3, Fabp4, Fabp5, Fads1, Faf1, Fah, Fam131a, Fam13a, Fam163a, Fam184b, Fam186b, Fam217b, Fam221a, Fam3b, Far2, Farp1,
Farsa, Fastk, Fastkd5, Fbf1, Fbn2, Fbp1, Fbxl19, Fbxl9, Fbxo10, Fbxo11, Fbxo2, Fbxo30, Fcor, Fem1b, Fezf2, Ffar1, Ffar2, Ffar3, Ffar4, Fgb, Fgd5, Fgf21, Fgf23, Fgfr2, Fgl1,
Fhip1b, Fhip2a, Fkbp1b, Flywch2, Fmo5, Fndc4, Fnip1, Foxa1, Foxa2, Foxa3, Foxd2, Foxi2, Foxk2, Foxo1, Foxo3, Foxo6, Fshr, Fstl1, Fstl3, Fto, Fyn, Fzd3, G0s2, G6pc1, G6pc2,
G6pc3, Gaa, Gabarapl1, Gabra2, Gad2, Gal, Gal3st1, Gast, Gatm, Gbe1, Gbp2, Gc, Gcdh, Gcg, Gcgr, Gck, Gckr, Gcn1, Gdf15, Gdf3, Gdi2, Gdpd2, Gem, Gfpt2, Gfral,
Gga1, Gga2, Gga3, Ggps1, Ggt1, Gh, Ghr, Ghrh, Ghrhr, Ghrl, Ghsr, Gigyf2, Gimap6, Gip, Gipr, Gjb1, Gjd2, Gk, Gkn2, Glb1l2, Glis3, Glmp, Glo1, Glp1r, Gls2,
Glt8d2, Gm16364, Gm26330, Gnao1, Gnas, Gng13, Gng7, Gngt2, Gnl1, Gnmt, Golga3, Golt1a, Got1, Gpam, Gpat3, Gpatch4, Gpbar1, Gpbp1, Gpc3, Gpc4, Gpd2, Gper1, Gpi1, Gpn1, Gpnmb,
Gpr101, Gpr119, Gpr12, Gpr142, Gpr15, Gpr21, Gpr26, Gpr27, Gpr39, Gpr45, Gpr61, Gpr68, Gpr82, Gpr83, Gprc6a, Gpx3, Gramd1c, Gramd2b, Grb10, Grb14, Grem2, Grhl3, Grik3, Grik4, Grm3,
Grm8, Gsk3a, Gsk3b, Gsta4, Gstm6, Gstt1, Gt(ROSA)26Sor, Gtf2ird1, Gtpbp10, Gucy2c, Gyg1, Gys1, Gys2, H13, H1f10, H1f8, H6pd, Haao, Hacd2, Hacl1, Hadh, Hadha, Hadhb, Hbs1l, Hc,
Hcfc2, Hdc, Hecw1, Hells, Helz2, Herc1, Herpud1, Hibadh, Hif1an, Hint2, Hipk3, Hkdc1, Hltf, Hmga1, Hmgb1, Hmgcr, Hmgn3, Hmgn5, Hnf1a, Hnf1b, Hnf4a, Hnrnpc, Hoxc12, Hpca, Hprt1,
Hpse2, Hrh1, Hrh3, Hsd11b1, Hsd17b1, Hsd17b8, Hsf1, Hsf2, Hsf2bp, Hsf5, Hspa12a, Hspb3, Htr2c, Htr7, Hunk, Hyal3, Hyal6, Hycc1, Iapp, Ica1, Icam1, Ide, Ift88, Igf1, Igf2bp2,
Igfbp3, Igfbp4, Igsf11, Igsf8, Ikbke, Il10, Il10ra, Il10rb, Il11, Il12b, Il15, Il1r1, Il2ra, Il4, Il6, Il6st, Ildr2, Ilrun, Immt, Impact, Ing5, Inhba, Inmt, Inpp5k, Inppl1,
Ins2, Insig1, Insl5, Insm2, Insr, Insyn2b, Ip6k1, Ipo11, Ipo7, Ipp, Iqce, Iqcf1, Iqsec3, Irag1, Irak3, Irf8, Irgm1, Irs1, Irs2, Irs4, Irx3, Isl1, Ism1, Itch, Itga11,
Itga8, Itgb2, Itgb8, Itpr1, Itprid2, Izumo1r, Jade2, Jade3, Jak1, Jakmip2, Jam3, Jmjd4, Jmjd7, Jmjd8, Jund, Jup, Kat2b, Kbtbd2, Kcna3, Kcnb1, Kcnh3, Kcnh6, Kcnip1, Kcnj11, Kcnk16,
Kcnn4, Kctd1, Kctd7, Kdm3a, Kdm8, Khk, Kif16b, Kif21a, Kifap3, Kiss1r, Kl, Klb, Klf15, Klf16, Klhdc10, Klhl32, Klk14, Kmt2b, Kmt2d, Kmt2e, Knl1, Knstrn, Kntc1, Krt8, Krt80,
Krtcap2, Ky, Lactb, Lamp2, Lamp5, Laptm4a, Larp4b, Lbp, Lclat1, Lcmt1, Lcn2, Lcorl, Lcp1, Ldlr, Lep, Lepr, Leprot, Letm1, Letmd1, Lgals12, Lifr, Lin28a, Lipa, Lipe, Lipn,
Lmna, Lmod3, Lncenc1, Lnpep, Lonrf2, Loricrin, Loxl1, Lpar1, Lpcat3, Lpin1, Lpin2, Lrig3, Lrp5, Lrp6, Lrrc15, Lrrc41, Lrrc8c, Lrrn3, Ltbp2, Lyar, Lypla1, Lyplal1, Lyst, Lzic, Lztfl1,
Macir, Macrod2, Mad2l1bp, Maf, Maf1, Mafa, Magel2, Man2b2, Man2c1, Manf, Map3k1, Mapk13, Mapk14, Mapk15, Mapk8, Mapk8ip1, Mapkapk2, Mapkbp1, Marchf2, Marchf3, Marchf6, Mark2, Mark3, Mark4, Mars2,
Masp1, Mbd2, Mbd5, Mbd6, Mboat4, Mc2r, Mc3r, Mc4r, Mchr1, Mcu, Me1, Med11, Meis3, Men1, Mep1a, Metap1, Mettl15, Mettl18, Mettl6, Mfap2, Mgam, Mgat2, Mgat4a, Mgat5b, Mgll,
Mgme1, Mgmt, Mier1, Minar2, Mir10b, Mir122, Mir129-2, Mir184, Mir203, Mir375, Mir378a, Mir485, Mir92b, Mkrn3, Mlx, Mlxipl, Mmaa, Mmgt2, Mocs2, Mogat2, Mon1a, Mpc2, Mpdz, Mpg, Mpp2,
Mpp3, Mpv17, Mpv17l, Mpz, Mpzl3, Mrap, Mrap2, Mrm3, Mrpl22, Mrpl39, Mrpl51, Mrps25, Msi2, Mss51, Mstn, mt-Tl1, Mtf1, Mtfmt, Mtmr3, Mtmr6, Mtnr1b, Mtss2, Mtx2, Myd88, Myh1,
Myh10, Myo3a, Myo5b, Myo7b, Myorg, Myrip, Naa10, Nacad, Nacc1, Nadk2, Nae1, Nagk, Nampt, Nat8f2, Nbr1, Ncoa1, Ncoa2, Ncoa3, Ncoa5, Ncor1, Ncor2, Ndrg1, Ndufa1, Ndufb9, Nedd4,
Neil1, Nek11, Nek2, Nemf, Neurl2, Neurod1, Neurog3, Nfat5, Nfatc4, Nfe2l1, Nfe2l2, Nfic, Nhlrc1, Ninj2, Nisch, Nkx2-2, Nkx6-1, Nln, Nlrp1a, Nme7, Nmu, Nmur2, Nnat, Nnt, Nobox,
Noct, Nol8, Nos1, Nos2, Nos3, Notch3, Npbwr1, Npc1l1, Npffr2, Npm3, Npy1r, Npy2r, Npy5r, Npy6r, Nqo1, Nr1h2, Nr1h4, Nr1i3, Nr2c2, Nras, Nrcam, Nrn1l, Nrsn1, Nrxn1, Nsf,
Nsun2, Nsun5, Nt5c1b, Nt5dc1, Nt5dc3, Ntrk2, Nuak2, Nucb2, Nucks1, Nudcd3, Nudt13, Nxn, Oas1g, Oasl2, Oca2, Ociad1, Ocstamp, Odad3, Ogn, Ogt, Oma1, Onecut1, Opa3, Oprm1, Or10p1,
Or12d17, Or2y1g, Or4m1, Or5b112, Osbpl11, Osm, Osmr, Otp, Otud3, Oxct1, P2rx2, P2ry13, P2ry14, Pacsin2, Palb2, Pald1, Palm, Pam, Pank1, Paox, Pard6a, Parg, Parp1, Parp2, Parvb,
Pask, Pate4, Patl1, Paupar, Pax5, Pax6, Pbx1, Pcbd1, Pcca, Pcdh8, Pcgf1, Pck1, Pclaf, Pcm1, Pcsk1, Pcsk1n, Pcsk2, Pcsk5, Pdcd1lg2, Pde10a, Pde3b, Pdia6, Pdk4, Pdlim4, Pdp1,
Pdpk1, Pdpr, Pdx1, Pdyn, Pdzd2, Peli1, Pepd, Per2, Pex1, Pex11b, Pfdn6, Pfkfb2, Pfkm, Pfn1, Pgam5, Pgbd5, Pgr, Phex, Phf8, Phip, Phka1, Phkb, Phox2a, Phpt1, Pias2,
Pigc, Pigz, Pik3c2a, Pik3c2b, Pik3c2g, Pik3ca, Pik3cb, Pik3r1, Pik3r2, Pip4k2b, Pip4k2c, Pitpna, Pitpnc1, Pitx3, Pkd2l2, Pkn1, Pkn3, Pla2g1b, Pla2g2e, Pla2g4a, Plaat1, Plaat3, Plac9, Plau, Plcz1,
Plekha1, Plet1, Plin1, Plin5, Plpp4, Plpp7, Plscr3, Pm20d1, Pnlip, Pnliprp1, Pnmt, Pnpla2, Pnpla7, Pnpla8, Poc1a, Pofut4, Pold3, Pole2, Polg, Polr2f, Pomc, Pomgnt1, Popdc1, Pou2af3, Pou3f3,
Ppa1, Ppara, Ppard, Pparg, Ppargc1a, Ppargc1b, Ppm1a, Ppm1d, Ppm1l, Ppp1r35, Ppp1r3a, Ppp1r3b, Ppp1r3c, Ppp1r3g, Ppp2r1b, Ppp2r2a, Ppp2r2b, Ppp3ca, Ppp4r3b, Ppp5c, Ppp6c, Pptc7, Ppy, Pradc1, Prag1,
Prdm14, Prdm4, Prdm8, Prdx3, Prdx5, Prex2, Prf1, Prg4, Prkaa2, Prkab1, Prkab2, Prkag2, Prkag3, Prkar2b, Prkcd, Prkcq, Prkd1, Prkd3, Prkdc, Prlh, Prlhr, Prlr, Prmt9, Prox1, Prpf6,
Prss35, Prss8, Prxl2a, Psg22, Psg27, Pskh1, Pstpip2, Ptcd1, Ptch2, Ptf1a, Ptgs2, Pthlh, Ptp4a3, Ptpn1, Ptpn11, Ptprd, Ptprm, Ptprn, Ptprn2, Pttg1, Pudp, Pus7, Pvr, Pwwp2b, Pycr1,
Pycr2, Pygl, Pygm, Pyy, Qsox1, Qsox2, Rab11a, Rab11fip1, Rab11fip3, Rab11fip5, Rab15, Rab37, Rab39b, Rabgap1, Rabl2, Rad1, Rad21l, Rad51ap1, Ralgapa1, Ranbp10, Ranbp2, Ranbp3l, Rap2b, Rapgef3, Rapgef4,
Rarres2, Rasa1, Rasa3, Rasgrf1, Rbl1, Rbm39, Rbm4, Rbm4b, Rbm6, Rbms1, Rbmx, Rbp1, Rbpj, Rcan2, Rcn3, Reep1, Reg3b, Rel, Reln, Retn, Retnla, Retnlb, Retreg3, Rexo2, Rfx6,
Rfx7, Rfxap, Rgp1, Rgs10, Rgs2, Rgs7, Rhbdl2, Rilpl1, Rilpl2, Rims2, Rin3, Rint1, Rln3, Rmi1, Rnaset2b, Rnf10, Rnf115, Rnf123, Rnf213, Rnf216, Rnf34, Rnps1, Robo4, Rock2, Rpa1,
Rpap3, Rph3a, Rph3al, Rpl13a, Rps6, Rps6ka3, Rps6kb1, Rps6kl1, Rraga, Rras, Rrm2b, Rrp8, Rspo4, Rtbdn, Rtn2, Rufy2, Runx2, Runx3, Samd1, Samd4, Sap30, Sars1, Sbf1, Sc5d, Scamp2,
Scarb2, Scd1, Scg3, Scg5, Scml4, Scn2b, Scn3a, Scn4a, Sctr, Scube3, Scyl1, Sdc1, Sdc3, Sdha, Sdhb, Sebox, Sec23b, Sec24d, Sec31a, Sec61a1, Sec61b, Selenbp1, Senp2, Septin5, Serac1,
Serinc2, Serp1, Serpina12, Serpina3c, Serpine1, Sertad1, Sertad2, Sesn2, Setd4, Setd5, Setx, Sfxn1, Sfxn3, Sgf29, Sgk3, Sgms1, Sgms2, Sgpp2, Sh2b1, Sh2b2, Sh3tc2, Shisal1, Sidt2, Sik1, Sik2,
Sik3, Sim1, Sirpa, Sirt1, Sirt3, Sirt6, Sis, Siva1, Skor1, Slc12a1, Slc12a5, Slc13a5, Slc16a10, Slc16a13, Slc17a5, Slc17a9, Slc19a2, Slc1a4, Slc20a2, Slc22a1, Slc22a5, Slc24a5, Slc25a13, Slc25a18, Slc25a4,
Slc25a46, Slc26a2, Slc27a1, Slc27a5, Slc29a1, Slc29a3, Slc2a1, Slc2a13, Slc2a2, Slc2a4, Slc2a8, Slc30a10, Slc30a2, Slc30a7, Slc30a8, Slc35d1, Slc37a4, Slc38a2, Slc38a3, Slc39a4, Slc39a8, Slc43a2, Slc44a4, Slc46a1, Slc50a1,
Slc52a3, Slc5a1, Slc5a10, Slc5a2, Slc6a19, Slc6a2, Slc6a6, Slc6a8, Slc7a11, Slc8a1, Slc9b2, Slitrk1, Sln, Slu7, Slurp1, Slx4, Smc5, Smc6, Smg9, Smim20, Sms, Snap25, Snca, Sncb, Snhg14,
Snrk, Snrpn, Snx15, Socs2, Socs3, Socs7, Sod2, Sorbs1, Sorbs2, Sord, Sox17, Sox21, Sox30, Sox4, Sp5, Sp6, Spag4, Spag7, Spart, Spata7, Sphkap, Spice1, Spns2, Spock1, Spp1,
Spry4, Spryd3, Spryd4, Spryd7, Sptb, Sptssa, Sptssb, Sqstm1, Sra1, Sri, Srp9, Ss18, Sst, Sstr5, St3gal5, Stat4, Steap3, Steap4, Stim1, Stk33, Stk38, Stk40, Stmn4, Stoml2, Stox2,
Stra6, Strn3, Stx16, Stx18, Stx19, Stx4a, Stx6, Stxbp1, Stxbp3, Suco, Sulf2, Surf4, Sval1, Svep1, Swt1, Syce1, Syk, Syne3, Syngr2, Synrg, Sytl1, Sytl4, Tacr2, Taf15, Tafa2,
Tanc2, Tars3, Tbc1d1, Tbc1d22b, Tbc1d4, Tbccd1, Tbl1xr1, Tbr1, Tbx19, Tcerg1l, Tcf20, Tcf7l2, Tcirg1, Tead1, Ten1, Tenm4, Tent5a, Terf2ip, Tex101, Tex2, Tfap4, Tg, Tgfb1, Tgfb1i1, Tgfbi,
Tgm2, Tgm6, Thap12, Thra, Thrb, Tigd3, Timm44, Tiparp, Tle4, Tlk1, Tlr2, Tlr3, Tlr4, Tlr5, Tmem116, Tmem163, Tmem18, Tmem240, Tmem260, Tmem263, Tmem273, Tmem79, Tmem87a, Tmprss2, Tmprss6,
Tmt1b, Tmtc4, Tnf, Tnfaip1, Tnfaip3, Tnfrsf9, Tnik, Tnip1, Tnks, Tnni2, Tnni3k, Tns3, Topors, Tox4, Tpo, Traf3, Traj18, Trap1, Trappc10, Trappc9, Trarg1, Treh, Trex1, Trh, Trhr,
Trib1, Trim25, Trim37, Trim39, Trim55, Trim56, Trio, Triobp, Trip10, Trip13, Trmt2a, Trp53inp1, Trpc4ap, Trpm1, Trps1, Tsc22d3, Tspan12, Tspan13, Tspan18, Ttbk1, Ttc12, Ttc38, Ttll10, Ttll6, Tub,
Tubb4a, Tuft1, Tulp3, Twist2, Txndc5, Txnip, Tyk2, U2surp, Ube2w, Ube4a, Ubl4a, Ubr1, Ubr7, Uchl4, Ucn3, Ucp2, Ucp3, Umod, Unc13a, Uox, Upf3b, Uprt, Uri1, Urm1, Ush1c,
Usp1, Usp12, Usp15, Usp20, Usp30, Usp32, Usp36, Usp47, Vac14, Vamp4, Vapb, Vax1, Vcp, Vcpkmt, Vdac1, Vdr, Vegfb, Vezt, Vgf, Vipr1, Vipr2, Vkorc1l1, Vps13b, Vsig4, Vsig8,
Vtcn1, Vti1a, Vwa8, Washc4, Wdfy2, Wdr11, Wdr13, Wdr36, Wdr37, Wdr45, Wdr53, Wdr6, Wdtc1, Wfs1, Whamm, Whrn, Wrn, Wwox, Wwp1, Xaf1, Xkr5, Ydjc, Ylpm1, Ywhab, Zbed6,
Zbtb20, Zbtb21, Zbtb22, Zbtb43, Zdhhc2, Zdhhc4, Zeb1, Zer1, Zfand3, Zfp217, Zfp219, Zfp251, Zfp36, Zfp422, Zfp462, Zfp467, Zfp503, Zfp513, Zfp558, Zfp595, Zfp616, Zfp664, Zfp787, Zfp961, Zfyve19,
Zgpat, Zmpste24, Zmym2, Znhit2

Exact source: MP:0002078
